# PMC9186757-aging-14-204093-s002.xlsx-GSE45267 UP-up-regulated Genes In GSE45267

Organism: Homo sapiens
Source: Enrichr library Rummagene signatures
Set type: gene sets mined from supplementary tables of open-access papers
Resource: https://rummagene.com/

Labelled up (78):
SGO2, CDC20, COL15A1, PTTG3P, AKR1B10, NCAPG, MELK, NDC80, CENPW, RACGAP1, ACSL4, NUF2, HELLS, AKR1B15, SULT1C2, CD24, MAD2L1, CHML, NUSAP1, FLVCR1, DLGAP5, CTHRC1, SACK1D, TTK, CDKN2C,
RRM2, KIF4B, CKS2, CENPF, KIF4A, PTTG2, B3GNT5, KIF20A, COCH, DTL, PEG10, PBK, SFN, GTSE1, PRR11, BEX2, CD109, CAP2, NEK2, SPINK1, EPPK1, BUB1B, UBE2C, RFC4, HMMR,
ZWINT, CLGN, EZH2, ANLN, CCNE2, CDK1, PRKAA2, AURKA, GMNN, TOP2A, PRC1, BEX1, MDK, BIRC5, UHRF1, CENPU, IGF2BP3, PCLAF, CCNB1, PTTG1, ASPM, CCNB2, ECT2, GPC3, PSPH,
GINS1, CDKN3, RAD51AP1

Study: PMC9186757, GSE45267
